# abnormality of the parathyroid physiology

Organism: Homo sapiens
Source: Harmonizome dataset HPO Gene-Disease Associations
Set type: phenotype
Association: gene-phenotype associations by mapping disease genes to disease phenotypes
Measurement: association by data aggregation

A functional abnormality of the parathyroid gland. (Human Phenotype Ontology, HP_0011767)

Genes (53):
GCM2, MT-ND6, COL4A5, MT-TW, MT-ND4, GP1BB, TBCE, FAM111A, ATP7B, MT-TF, AP2S1, MT-TL1, MT-CO3, MT-ND5, MT-TQ, TBX1, CDC73, RET, CDKN2C, GNA11, CYP27B1, CASR, PTH, MT-CO2, GNAS,
ACTG2, SLC26A4, MT-TS2, MEN1, LIG4, GNAS-AS1, PTH1R, COMT, OCRL, IRX5, HIRA, MT-ND1, UFD1, STX16, GATA3, MT-CO1, KCNJ10, CDKN1B, MT-TH, AIRE, VDR, CDKN2B, NSUN2, ARVCF, CDKN1A,
MT-TS1, HBB, FOXI1

Link: http://compbio.charite.de/hpoweb/showterm?id=HP:0011767
